Organism: Homo sapiens
Source: Harmonizome dataset GO Biological Process Annotations
Set type: biological process
Association: gene-biological process associations from curated gene annotations
Measurement: association by literature curation

Genes (9):
TNF, AZU1, TICAM1, IL4, IFNG, HMOX1, TLR3, WNT5A, IL1B

Gene set: positive regulation of chemokine biosynthetic process
Any process that activates or increases the frequency, rate or extent of the chemical reactions and pathways resulting in the formation of chemokines. (Gene Ontology, GO_0045080)
Link: http://amigo.geneontology.org/amigo/term/GO:0045080
